histone H4K20 demethylase activity
Drosophila melanogaster, Gene Ontology annotations

Catalysis of the removal of the methyl group from a modified lysine residue at position 20 of the histone H4 protein. This is a dioxygenase reaction that is dependent on Fe(II) and 2-oxoglutarate.

Identifier: GO:0035575
Synonyms: histone demethylase activity (H4-K20 specific); histone demethylase activity (H4K20-specific); histone H4-K20 demethylase activity; histone H4-methyl-lysine-20 demethylase activity; histone H4K20me demethylase activity
Parent terms: is a 2-oxoglutarate-dependent dioxygenase activity; is a histone H4 demethylase activity
Aspect: molecular function
Evidence codes: IBA biological aspect of ancestor; ISS sequence or structural similarity

Genes annotated directly (1):
- CG10600 (uncharacterized protein): enables, ISS; IBA
